# Pbx1

Organism: Mus musculus
Source: miEAA, miRTarBase mature

microRNAs (23):
- mmu-miR-5119
- mmu-miR-669c-3p
- mmu-miR-425-5p
- mmu-miR-7233-3p
- mmu-miR-466q
- mmu-miR-3065-5p
- mmu-miR-1929-5p
- mmu-miR-3572-3p
- mmu-miR-7648-5p
- mmu-miR-7035-3p
- mmu-miR-7013-3p
- mmu-miR-7042-3p
- mmu-miR-3067-5p
- mmu-miR-7026-5p
- mmu-miR-467f
- mmu-miR-6951-5p
- mmu-miR-7b-5p
- mmu-miR-6927-3p
- mmu-miR-466f-3p
- mmu-miR-34b-3p
- mmu-miR-7217-5p
- mmu-miR-671-3p
- mmu-miR-6945-3p
